COMPOUND 4 [PMID: 24432870]
Homo sapiens, DGIdb

Targets (6):
- PAK6 (p21 (RAC1) activated kinase 6): inhibitor; GuideToPharmacology
- PAK3 (p21 (RAC1) activated kinase 3): inhibitor; GuideToPharmacology
- PAK2 (p21 (RAC1) activated kinase 2): inhibitor; GuideToPharmacology
- PAK5 (p21 (RAC1) activated kinase 5): inhibitor; GuideToPharmacology
- PAK1 (p21 (RAC1) activated kinase 1): inhibitor; GuideToPharmacology
- PAK4 (p21 (RAC1) activated kinase 4): inhibitor; GuideToPharmacology
